Organism: Rattus norvegicus
Source: Gene Ontology annotations
Aspect: biological process
Evidence codes: IDA direct assay; IEA electronic annotation; IMP mutant phenotype; ISO sequence orthology; ISS sequence or structural similarity

Genes annotated directly (7):
- Agt (angiotensinogen): acts upstream of or within, ISO
- Hnf4a (hepatocyte nuclear factor 4, alpha): involved in, IMP PMID:16800817
- Mid1ip1 (MID1 interacting protein 1): involved in, ISS; ISO
- Mir96 (microRNA 96): acts upstream of, ISO | involved in, ISO
- Nr1h2 (nuclear receptor subfamily 1, group H, member 2): acts upstream of, ISO
- Nr1h3 (nuclear receptor subfamily 1, group H, member 3): acts upstream of, ISO
- Rgn (regucalcin): involved in, IDA PMID:16817230

Genes annotated directly: involved in, IEA; ISO (4):
- Apoa4 (apolipoprotein A4)
- Elovl5
- Kat2b (lysine acetyltransferase 2B)
- Slc45a3 (solute carrier family 45, member 3)

Genes annotated directly: involved in, ISO (8):
Apoa5, Apoc2, Gpihbp1, Ins2, Lpgat1, Mir182, Mlxipl, Sirt2

Further genes annotated to more specific terms (15):
- Abcd1 (ATP binding cassette subfamily D member 1)
- Abcd2 (ATP binding cassette subfamily D member 2)
- Anxa1 (annexin A1)
- Avp (arginine vasopressin)
- Avpr1a (arginine vasopressin receptor 1A)
- Cd74 (CD74 molecule)
- Edn1 (endothelin 1)
- Edn2 (endothelin 2)
- Il1b (interleukin 1 beta)
- Mapk9 (mitogen-activated protein kinase 9)
- Pla2g3 (phospholipase A2, group III)
- Pla2g4a (phospholipase A2 group 4A)
- Plaa (phospholipase A2, activating protein)
- Pparg (peroxisome proliferator-activated receptor gamma)
- Ptgs2 (prostaglandin-endoperoxide synthase 2)

GO term: positive regulation of fatty acid biosynthetic process
Any process that activates or increases the frequency, rate or extent of the chemical reactions and pathways resulting in the formation of fatty acids.
Identifier: GO:0045723
Synonyms: positive regulation of fatty acid anabolism; positive regulation of fatty acid biosynthesis; positive regulation of fatty acid formation; positive regulation of fatty acid synthesis; up regulation of fatty acid biosynthetic process; up-regulation of fatty acid biosynthetic process
Parent terms: is a regulation of fatty acid biosynthetic process; is a positive regulation of fatty acid metabolic process; is a positive regulation of lipid biosynthetic process
Regulates: positively regulates fatty acid biosynthetic process
Child terms with annotated genes: positive regulation of unsaturated fatty acid biosynthetic process (15)
